# PI3K

Organism: Homo sapiens
Source: LncTarD

Negatively regulated targets (1):
- GAS5 (growth arrest specific 5): Breast cancer, chemoresistance(-);apoptosis process(+); PMID 24789445
